Organism: Rattus norvegicus
Source: miEAA, miRWalk GO mature

microRNAs (6):
rno-miR-100-5p, rno-miR-223-3p, rno-miR-30a-3p, rno-miR-383-5p, rno-miR-99a-5p, rno-miR-99b-5p

microRNA set: GO0042538 hyperosmotic salinity response
